hub cell
Drosophila melanogaster, FlyBase phenotype annotations (phenotypic class, or the anatomical structure affected)

Cell which is part of the hub of the germinal proliferation center. It is attached to male germline stem cells and somatic stem cells via adherens junctions.

Identifier: FBbt:00004930
Parent terms: is a somatic cell of testis; part of germinal proliferation center hub

Genes whose perturbation gives this phenotype (20):
- Apc (APC-like): Apc<unspecified> PMID:12970569
- Apc2 (Adenomatous polyposis coli 2): Apc2<unspecified> PMID:12970569
- beta-Spec (beta Spectrin): β-Spec<em6> PMID:10791978
- CadN (Cadherin-N): CadN<M12> (adult stage) PMID:26440886
- Delta (delta): Delta<RF> (first instar larval stage) PMID:21350008
- dpp (decapentaplegic): dpp<unspecified> PMID:15238523
- esg (escargot): esg<shof> PMID:18641633
- fog (folded gastrulation): fog<S4> (first instar larval stage) PMID:21350008
- Fs (Follistatin): Fs<null> (decreased number) PMID:34363758
- jus (julius seizure): jus<iso7.8> (adult stage) PMID:26440886
- Lasp (lasp): Lasp<1> PMID:18655828
- mth (methuselah): mth<Ex28> PMID:16800845
- mys (myospheroid): mys<8> PMID:18655828
- N (Notch): N<l1N-ts1> (heat sensitive) PMID:21350008; N<264-39> (first instar larval stage) PMID:21350008
- Nop60B (Nucleolar protein at 60B): Nop60B<DL4> PMID:12645924
- Rok (Rho kinase): Rok<2> (somatic clone) PMID:19506041
- Ser (Serrate): Ser<RX106> (first instar larval stage) PMID:21350008
- shv (shriveled): shv<c00496> PMID:27191715; shv<1> PMID:27191715; shv<1> (progressive) PMID:27191715
- sqh (spaghetti squash): sqh<AX3> PMID:19506041
- zip (zipper): zip<1> PMID:19506041
